defecation cycle temperature compensation variant
Caenorhabditis elegans, WormBase phenotype annotations

Animals exhibit variations in temperature dependent differences in the length of their defecation cycle. In C. elegans the length of the cycle is the same at different temperatures, showing temperature compensation.

Identifier: WBPhenotype:0001791
Parent terms: is a defecation cycle variant

Genes whose perturbation gives this phenotype (10):
- dec-1: (allele) WBPaper00002315
- dec-10: (allele) WBPaper00002315
- dec-11: (allele) WBPaper00002315
- dec-12: (allele) WBPaper00002315
- dec-7 (Defecation cycle abnormal dec-7): (allele) WBPaper00002315
- dec-9: (allele) WBPaper00002315
- flr-3: (allele) WBPaper00002315
- flr-4 (Serine/threonine-protein kinase flr-4): (allele) WBPaper00002315
- itr-1 (Inositol 1,4,5-trisphosphate receptor itr-1): (allele) WBPaper00002315
- unc-16 (JNK-interacting protein): (allele) WBPaper00002315
